microRNA set: GO0043523 regulation of neuron apoptotic process
Species: Mus musculus
Database: miEAA, miRWalk GO mature

microRNAs (20):
mmu-miR-30a-5p, mmu-miR-206-3p, mmu-miR-17-5p, mmu-miR-381-3p, mmu-miR-7b-5p, mmu-let-7d-5p, mmu-miR-203-3p, mmu-miR-30d-5p, mmu-miR-541-5p, mmu-miR-124-3p, mmu-miR-30e-5p, mmu-miR-34b-5p, mmu-miR-495-3p, mmu-miR-24-3p, mmu-miR-136-5p, mmu-miR-92a-3p, mmu-miR-181a-5p, mmu-miR-340-5p, mmu-let-7b-5p, mmu-miR-15a-5p
